PAMOIC ACID
Homo sapiens, DSigDB

Evidence: PubChem bioassay activity

Targets (2):
- AHR (aryl hydrocarbon receptor): AhR Potency (uM) 33.4915 uM
- ESR1 (estrogen receptor 1): Potency 3.3491 uM; Potency 16.9301 uM; Ratio Potency (uM) 21.2929 uM
